# regulation of cytoskeleton organization

Organism: Xenopus laevis
Source: Gene Ontology annotations
Aspect: biological process
Evidence codes: ISS sequence or structural similarity

Any process that modulates the frequency, rate or extent of the formation, arrangement of constituent parts, or disassembly of cytoskeletal structures.

Genes annotated directly (2):
- taok1.L (TAO kinase 1 L homeolog): acts upstream of or within, ISS
- taok1.S (TAO kinase 1 S homeolog): acts upstream of or within, ISS

Further genes annotated to more specific terms (120):
- twf1.L (twinfilin actin binding protein 1 L homeolog)
- tpx2.S (TPX2, microtubule-associated S homeolog)
- stmn4.S (stathmin 4 S homeolog)
- fchsd2.L (FCH and double SH3 domains 2 L homeolog)
- lmod2.S (leiomodin 2 S homeolog)
- ssh3.L (slingshot protein phosphatase 3 L homeolog)
- clasp1.L (cytoplasmic linker associated protein 1 L homeolog)
- spast.L (spastin L homeolog)
- stmn4.L (stathmin 4 L homeolog)
- kank3.S (KN motif and ankyrin repeat domains 3 S homeolog)
- plk4.L (polo like kinase 4 L homeolog)
- capza2.L (capping actin protein of muscle Z-line subunit alpha 2 L homeolog)
- capza1.L (capping actin protein of muscle Z-line subunit alpha 1 L homeolog)
- stmn3.S (stathmin 3 S homeolog)
- pfn2.L (profilin 2 L homeolog)
- abl1.S (ABL proto-oncogene 1, non-receptor tyrosine kinase S homeolog)
- lmod3.S (leiomodin 3 S homeolog)
- baiap2.L (BAI1-associated protein 2 L homeolog)
- ect2.L (epithelial cell transforming 2 L homeolog)
- evl.S (Enah/Vasp-like S homeolog)
- spef1.S (sperm flagellar 1 S homeolog)
- kank4.S (KN motif and ankyrin repeat domains 4 S homeolog)
- pfn1.L (profilin 1 L homeolog)
- gsn.L (gelsolin L homeolog)
- baiap2l1.S (BAI1 associated protein 2 like 1 S homeolog)
- nck2.L (NCK adaptor protein 2 L homeolog)
- lpar1.L (lysophosphatidic acid receptor 1 L homeolog)
- arhgef10.S (Rho guanine nucleotide exchange factor 10 S homeolog)
- lmod1.S (leiomodin 1 S homeolog)
- nck1.S (NCK adaptor protein 1 S homeolog)
- arhgef10.L (Rho guanine nucleotide exchange factor 10 L homeolog)
- cep70.L (centrosomal protein 70kDa L homeolog)
- drg1.L (developmentally regulated GTP binding protein 1 L homeolog)
- twf2.S (twinfilin actin binding protein 2 S homeolog)
- haus3l.L (HAUS augmin like complex subunit 3 like L homeolog)
- tmod4.S (tropomodulin 4 S homeolog)
- kank1.S (KN motif and ankyrin repeat domains 1 S homeolog)
- XB5901009.L (uncharacterized XB5901009 L homeolog)
- atat1.S (alpha tubulin acetyltransferase 1 S homeolog)
- sptbn4.L (spectrin, beta, non-erythrocytic 4 L homeolog)
- arpin.L (actin related protein 2/3 complex inhibitor L homeolog)
- lpar1.S (lysophosphatidic acid receptor 1 S homeolog)
- tmod1.L (tropomodulin 1 L homeolog)
- stmn1.L (stathmin 1 L homeolog)
- arpc5l.L (actin related protein 2/3 complex subunit 5-like L homeolog)
- spast.S (spastin S homeolog)
- camsap1.S (calmodulin regulated spectrin associated protein 1 S homeolog)
- tbcd.L (tubulin folding cofactor D L homeolog)
- hip1r.S (huntingtin interacting protein 1 related S homeolog)
- sptb.L (spectrin beta, erythrocytic L homeolog)
- twf1.S (twinfilin actin binding protein 1 S homeolog)
- stmn2.S (stathmin 2 S homeolog)
- stmn2.L (stathmin 2 L homeolog)
- arhgef10l.L (Rho guanine nucleotide exchange factor 10 like L homeolog)
- ssh1.L (slingshot protein phosphatase 1 L homeolog)
- pfn1.S (profilin 1 S homeolog)
- fgf13.L (fibroblast growth factor 13 L homeolog)
- baiap2l1.L (BAI1 associated protein 2 like 1 L homeolog)
- hip1r.L (huntingtin interacting protein 1 related L homeolog)
- tmod2.L (tropomodulin 2 L homeolog)
- kank1.L (KN motif and ankyrin repeat domains 1 L homeolog)
- crk.L (v-crk avian sarcoma virus CT10 oncogene homolog L homeolog)
- haus6.L (HAUS augmin like complex subunit 6 L homeolog)
- kank4.L (KN motif and ankyrin repeat domains 4 L homeolog)
- stmn3.L (stathmin 3 L homeolog)
- gsn.S (gelsolin S homeolog)
- capzb.S (capping actin protein of muscle Z-line subunit beta S homeolog)
- haus7.S (HAUS augmin like complex subunit 7 S homeolog)
- stmn1.S (stathmin 1 S homeolog)
- limch1.L (LIM and calponin homology domains 1 L homeolog)
- itgb1.S (integrin subunit beta 1 S homeolog)
- rock2.S (Rho-associated, coiled-coil containing protein kinase 2 S homeolog)
- ska3.L (spindle and kinetochore associated complex subunit 3 L homeolog)
- twf2.L (twinfilin actin binding protein 2 L homeolog)
- saxo6.L (stabilizer of axonemal microtubules 6 L homeolog)
- rock2.L (Rho-associated, coiled-coil containing protein kinase 2 L homeolog)
- tmod4.L (tropomodulin 4 L homeolog)
- kank2.S (KN motif and ankyrin repeat domains 2 S homeolog)
- fchsd1.S (FCH and double SH3 domains 1 S homeolog)
- ect2.S (epithelial cell transforming 2 S homeolog)
- capzb.L (capping actin protein of muscle Z-line subunit beta L homeolog)
- evl.L (Enah/Vasp-like L homeolog)
- cyria.L (CYFIP related Rac1 interactor A L homeolog)
- hip1.S (huntingtin interacting protein 1 S homeolog)
- kank2.L (KN motif and ankyrin repeat domains 2 L homeolog)
- lmod2.L (leiomodin 2 L homeolog)
- ccnf.L (cyclin F L homeolog)
- gnai1.S (guanine nucleotide binding protein (G protein), alpha inhibiting activity polypeptide 1 S homeolog)
- haus5.L (HAUS augmin like complex subunit 5 L homeolog)
- ap1ar.S (adaptor related protein complex 1 associated regulatory protein S homeolog)
- cyfip1.L (cytoplasmic FMR1 interacting protein 1 L homeolog)
- arpc5l.S (actin related protein 2/3 complex subunit 5-like S homeolog)
- ssh2.L (slingshot protein phosphatase 2 L homeolog)
- clasp1.S (cytoplasmic linker associated protein 1 S homeolog)
- tmod3.L (tropomodulin 3 L homeolog)
- haus8.L (HAUS augmin like complex subunit 8 L homeolog)
- bora.S (bora, aurora kinase A activator S homeolog)
- itf54.S (intraflagellar transport 54 S homeolog)
- arpc5.L (actin related protein 2/3 complex subunit 5 L homeolog)
- dph2.L (diphthamide biosynthesis 2 L homeolog)
- cyrib.L (CYFIP related Rac1 interactor B L homeolog)
- ap1ar.L (adaptor related protein complex 1 associated regulatory protein L homeolog)
- haus2.L (HAUS augmin like complex subunit 2 L homeolog)
- sptbn1.L (spectrin, beta, non-erythrocytic 1 L homeolog)
- kank3.L (KN motif and ankyrin repeat domains 3 L homeolog)
- apc.L (adenomatous polyposis coli L homeolog)
- abitram.S (actin binding transcription modulator S homeolog)
- nck1.L (NCK adaptor protein 1 L homeolog)
- cyria.S (CYFIP related Rac1 interactor A S homeolog)
- itf54.L (intraflagellar transport 54 L homeolog)
- tpr.S (translocated promoter region, nuclear basket protein S homeolog)
- haus4.L (HAUS augmin like complex subunit 4 L homeolog)
- lmod3.L (leiomodin 3 L homeolog)
- tpx2.L (TPX2, microtubule-associated L homeolog)
- dctn1.L (dynactin subunit 1 L homeolog)
- capza2.S (capping actin protein of muscle Z-line subunit alpha 2 S homeolog)
- tmod3.S (tropomodulin 3 S homeolog)
- sptbn2.L (spectrin, beta, non-erythrocytic 2 L homeolog)
- cyfip2.S (cytoplasmic FMR1 interacting protein 2 S homeolog)
- nck2.S (NCK adaptor protein 2 S homeolog)

Identifier: GO:0051493
Synonyms: regulation of cytoskeleton organisation
Parent terms: is a regulation of organelle organization
Regulates: regulates cytoskeleton organization
Child terms with annotated genes: regulation of actin cytoskeleton organization (80); negative regulation of cytoskeleton organization (51); positive regulation of cytoskeleton organization (18); regulation of microtubule cytoskeleton organization (37)
